Organism: Homo sapiens
Source: miEAA, GO Annotations indirect mature

microRNAs (3):
hsa-miR-106b-3p, hsa-miR-124-3p, hsa-miR-455-3p

microRNA set: telomere formation via telomerase (GO:0032203)
